Organism: Rattus norvegicus
Source: Alliance of Genome Resources disease annotations
Evidence codes: IEA electronic annotation

Associated genes (1):
- Glra2 (glycine receptor, alpha 2): implicated via orthology, IEA based on GLRA2 (Hsa)

Disease: syndromic X-linked intellectual disability Pilorge type
A syndromic X-linked intellectual disability characterized by global developmental delay with variably impaired intellectual development, speech delay, and behavioral abnormalities including autism spectrum disorder that has material basis in heterozygous or hemizygous mutation in the GLRA2 gene on chromosome Xp22.
Identifier: DOID:0070422
Synonyms: MRXSP; syndromic X-linked intellectual developmental disorder, Pilorge type
Parent terms: is a syndromic X-linked intellectual disability
